Organism: Homo sapiens
Source: ChEA3 tissue library, innate immunity
Content: genes co-expressed with the factor in samples of this tissue

Co-expressed genes (300):
ZBTB7B, SH3BP1, ARHGAP30, PPP6R1, DENND4B, WDTC1, APBB1IP, WAS, GMIP, DNM2, GRK2, GPSM3, STAT6, MYO1F, CDC42SE1, TLN1, XRCC1, DGKZ, ARHGEF1, CSF1R, TYK2, PYCR2, WASF2, CSNK1G2, DAP,
SH2B1, FMNL1, C2CD2L, INPP5D, TRAF7, CAMTA2, TFE3, ZYX, TOR4A, INPPL1, ZNF384, LASP1, CERS2, TMEM94, IQSEC2, NCSTN, DCAF15, DOK3, SRPRA, PACSIN2, BAG6, TTC31, RAB1B, NKIRAS2, GGA3,
VASP, TEX261, TRAPPC14, LRCH4, GANAB, SZT2, RXRB, INO80E, PRKCD, GNAI2, PLCB2, ATP2A3, BRPF1, NRROS, MAPKAPK3, NFIC, ZNF710, RXRA, IKBKB, ARRB2, SLAMF8, TSC22D4, RAB5C, SUN2, PRKACA,
SPHK2, TPP1, DNMT1, SLC39A1, MAN2B1, SYVN1, RNF44, CHPF2, TADA3, HCLS1, MAP4K2, FOXP4, UNC13D, PSD4, MEF2D, PPM1M, WWP2, CTD-3214H19.4, SLC12A9, SASH3, CSRP1, MILR1, TIRAP, SIPA1, SPI1,
CCDC97, MLX, ARPC2, CPSF1, SRF, TRIM8, IRF3, ATP13A1, ARL11, ELOVL1, MT-CO2, DAZAP2, MYH9, SCAMP2, TBC1D9B, NDOR1, USP4, ARHGAP9, SEC16A, CARD8, HMGA1, PXN, SSH3, MOGS, ARHGAP1,
TGFB1, RPS6KA1, CYTH4, KCNAB2, RNPEP, NCKAP1L, AP2A1, MID1IP1, PTGS1, CTDSP1, RAVER1, TMUB2, BIN2, PTPN18, PRRC2A, CPNE2, MT-CO3, MT-CO1, TMEM164, ZNF687, NCKIPSD, LDB1, RAD23A, PTK2B, SEC24D,
TTC7A, NACC1, CLN3, TGFBR2, CSK, PRR13, E2F4, VPS11, PLIN3, SLC9A1, RP13-104F24.3, LRP10, CAPN1, SLC26A6, DELE1, UBE2Q1, SH3BP2, OAF, DUSP7, RASAL3, TMEM214, MSN, FOXO4, PRR12, B4GALT3,
FAM78A, VPS37C, MAP2K7, PTPN7, TBC1D10B, ZNF646, MAP1S, VAV3, CALHM2, DOCK8, USB1, GRK6, EHBP1L1, CORO1B, TGOLN2, TUBGCP2, SETDB1, TRERF1, ARHGDIB, MTND2P28, PNKD, PLPBP, SF3A1, OGG1, NLRX1,
APOC2, PCNX3, LGALS8, FBXO9, POLD1, FBXO46, MICAL2, CES2, TMEM69, NCKAP5L, CD33, OXA1L, PPM1F, LIMD2, BET1L, DENND1C, RAPGEF1, PPP1R11, PITPNM1, APOBR, PARVG, MT-ND1, EVI2B, SH2B3, PPT1,
WDR81, COLGALT1, KLF16, RAC2, KDM5C, AKNA, STK10, MSL3, TMEM129, TRAPPC12, CACNA2D4, RP11-488L18.4, CYP2S1, PYGO2, SP2, PPCS, WIPF1, MCM3AP, MOB3A, TEX264, TMEM127, AP2M1, PLEKHM1P1, BCKDK, ANKRD13D,
MARVELD1, CREB3L2, IKBKE, GIT2, APH1A, GRB2, SHC1, ANXA11, SYMPK, HMGXB3, ZNF865, CARD6, PCBP1, UBA1, SPG21, SZRD1, MAFB, DUSP6, STXBP2, MED22, INAVA, MZF1, NAGA, SMAP2, SNX1,
PTPA, MBOAT7, DDOST, ITGB2, RP13-104F24.1, PLXNB2, RGS19, NUP62, ARAP1, ITPRIP, HGSNAT, FLI1, STRADA, HMGA1P1, RNF167, ADPGK, LAT2, ZC3H12D, KLF13, CUX1, ZDHHC5, RP11-550F7.1, MBP, PPARD, ACTN4

Transcription factor: ATF6B (activating transcription factor 6 beta)
